Organism: Homo sapiens
Source: Probes & Drugs

Targets (9):
- CYP1A2 (cytochrome P450 family 1 subfamily A member 2): biochemical pActivity 4.5
- CYP2D6 (cytochrome P450 family 2 subfamily D member 6 (gene/pseudogene)): biochemical pActivity 6.6
- DRD2 (dopamine receptor D2): biochemical pActivity 6.52; cellular pActivity 7.34
- DRD3 (dopamine receptor D3): antagonist; biochemical pActivity 6.05; cellular pActivity 7.37
- DRD4 (dopamine receptor D4): cellular pActivity 6.93
- HTR1A (5-hydroxytryptamine receptor 1A): biochemical pActivity 6.39
- HTR5A (5-hydroxytryptamine receptor 5A): cellular pActivity 5.63
- KMT2A (lysine methyltransferase 2A): biochemical pActivity 4.5
- MEN1 (menin 1): biochemical pActivity 4.5

Compound: (+)-AJ76
